Organism: Homo sapiens
Source: Enrichr library lncHUB lncRNA Co-Expression
Set type: genes whose expression correlates most with the named gene across public RNA-seq samples
Resource: https://amp.pharm.mssm.edu/lnchub/

Genes (100):
- DISP2 (dispatched RND transporter family member 2)
- SCG5 (secretogranin V)
- APLP1 (amyloid beta precursor like protein 1)
- NSMCE3 (NSE3 component of SMC5/6 complex)
- KCNG4 (potassium voltage-gated channel modifier subfamily G member 4)
- GEM (GTP binding protein overexpressed in skeletal muscle)
- RAB3C (RAB3C, member RAS oncogene family)
- DIABLO (diablo IAP-binding mitochondrial protein)
- GNG4 (G protein subunit gamma 4)
- SV2A (synaptic vesicle glycoprotein 2A)
- NEFM (neurofilament medium chain)
- PARD6A (par-6 family cell polarity regulator alpha)
- SHF (Src homology 2 domain containing F)
- TAC1 (tachykinin precursor 1)
- EPHA8 (EPH receptor A8)
- PLCXD3 (phosphatidylinositol specific phospholipase C X domain containing 3)
- EGR4 (early growth response 4)
- TMEM114 (transmembrane protein 114)
- CYB561 (cytochrome b561)
- FEV (FEV transcription factor, ETS family member)
- TAGLN3 (transgelin 3)
- TPBGL (trophoblast glycoprotein like)
- LIN7B (lin-7 cell polarity scaffold B)
- CDK5R2 (cyclin dependent kinase 5 regulatory subunit 2)
- SLC6A2 (solute carrier family 6 member 2)
- TMEM179 (transmembrane protein 179)
- OPRM1 (opioid receptor mu 1)
- DNAJB5 (DnaJ heat shock protein family (Hsp40) member B5)
- NAP1L5 (nucleosome assembly protein 1 like 5)
- MLLT11 (MLLT11 transcription factor 7 cofactor)
- ARC (activity regulated cytoskeleton associated protein)
- RET (ret proto-oncogene)
- PHOX2B (paired like homeobox 2B)
- RIMBP2 (RIMS binding protein 2)
- ECE2 (endothelin converting enzyme 2)
- CACNA2D3 (calcium voltage-gated channel auxiliary subunit alpha2delta 3)
- NGB (neuroglobin)
- GGCX (gamma-glutamyl carboxylase)
- DGKK (diacylglycerol kinase kappa)
- TCEAL7 (transcription elongation factor A like 7)
- PAK3 (p21 (RAC1) activated kinase 3)
- JAKMIP1 (janus kinase and microtubule interacting protein 1)
- MRAP2 (melanocortin 2 receptor accessory protein 2)
- VWA5B2 (von Willebrand factor A domain containing 5B2)
- BEGAIN (brain enriched guanylate kinase associated)
- TMIE (transmembrane inner ear)
- DRGX (dorsal root ganglia homeobox)
- SYP (synaptophysin)
- PTPRN (protein tyrosine phosphatase receptor type N)
- HNRNPUL2-BSCL2 (HNRNPUL2-BSCL2 readthrough (NMD candidate))
- TMEM130 (transmembrane protein 130)
- HAND2 (heart and neural crest derivatives expressed 2)
- TSTD2 (thiosulfate sulfurtransferase like domain containing 2)
- CBARP (CACN subunit beta associated regulatory protein)
- TSPYL2 (TSPY like 2)
- SYT4 (synaptotagmin 4)
- CHRNA3 (cholinergic receptor nicotinic alpha 3 subunit)
- STRA6 (signaling receptor and transporter of retinol STRA6)
- NTRK1 (neurotrophic receptor tyrosine kinase 1)
- SHC1 (SHC adaptor protein 1)
- RAMP1 (receptor activity modifying protein 1)
- YPEL4 (yippee like 4)
- STMN2 (stathmin 2)
- SEZ6L2 (seizure related 6 homolog like 2)
- MAT2A (methionine adenosyltransferase 2A)
- BSCL2 (BSCL2 lipid droplet biogenesis associated, seipin)
- BEX1 (brain expressed X-linked 1)
- TLX2 (T cell leukemia homeobox 2)
- GCH1 (GTP cyclohydrolase 1)
- ST8SIA3 (ST8 alpha-N-acetyl-neuraminide alpha-2,8-sialyltransferase 3)
- PRCD (photoreceptor disc component)
- SKOR1 (SKI family transcriptional corepressor 1)
- TH (tyrosine hydroxylase)
- ZDBF2 (zinc finger DBF-type containing 2)
- SPOCK3 (SPARC (osteonectin), cwcv and kazal like domains proteoglycan 3)
- CELF4 (CUGBP Elav-like family member 4)
- SCG2 (secretogranin II)
- KCNB2 (potassium voltage-gated channel subfamily B member 2)
- HTATSF1 (HIV-1 Tat specific factor 1)
- AKAIN1 (A-kinase anchor inhibitor 1)
- PENK (proenkephalin)
- FAM163A (family with sequence similarity 163 member A)
- TCEAL6 (transcription elongation factor A like 6)
- LINGO4 (leucine rich repeat and Ig domain containing 4)
- CELF3 (CUGBP Elav-like family member 3)
- CHGB (chromogranin B)
- RIIAD1 (regulatory subunit of type II PKA R-subunit domain containing 1)
- DBH (dopamine beta-hydroxylase)
- DRD2 (dopamine receptor D2)
- INSRR (insulin receptor related receptor)
- CHRNB2 (cholinergic receptor nicotinic beta 2 subunit)
- SLC6A5 (solute carrier family 6 member 5)
- PHOX2A (paired like homeobox 2A)
- CHGA (chromogranin A)
- PCSK1N (proprotein convertase subtilisin/kexin type 1 inhibitor)
- NSG2 (neuronal vesicle trafficking associated 2)
- TMOD1 (tropomodulin 1)
- CAMK2N2 (calcium/calmodulin dependent protein kinase II inhibitor 2)
- TERF2IP (TERF2 interacting protein)
- RIPPLY2 (ripply transcriptional repressor 2)

Set: LINC02138
